# USF1 H1HESC HG19

Organism: Homo sapiens
Source: ChEA3, ENCODE ChIP-seq library
Content: genes bound by the factor in one ENCODE ChIP-seq experiment

Putative targets (2351):
AAMP AARS1 AATF ABCA1 ABCA17P ABCA3 ABCB6 ABCB7 ABCB9 ABCF2 ABCF3 ABCG2 ABHD4 ABHD8 ABRAXAS2 ACAD9 ACAP2 ACCS ACLY ACO2 ACOT11 ACOT13 ACOX1 ACOXL ACP1
ACSL3 ACTG1 ACTL8 ACTN1 ACTN2 ACTR3B ACY1 ADAM10 ADAM11 ADAMTS17 ADAMTS6 ADAMTS9-AS2 ADAR ADARB2-AS1 ADAT2 ADAT3 ADCK1 ADCK5 ADGRV1 ADHFE1 ADIPOR2 ADNP2 ADRA2A ADSL AEN
AFF4 AFG1L AFG2A AFMID AGA AHR AIMP2 AKAP1 AKAP10 AKAP12 AKR1A1 AKR1E2 AKR7A2 AKT1S1 ALCAM ALDH1B1 ALDH3A2 ALDH4A1 ALDOC ALG1 ALG3 ALKBH2 ALKBH4 ALS2 ALX1
ALX3 AMDHD1 AMDHD2 AMMECR1L AMN AMN1 AMPD2 AMZ2P1 ANAPC1 ANAPC13 ANAPC7 ANGEL1 ANK2 ANKRA2 ANKRD12 ANKRD31 ANKRD37 ANKS1A ANLN ANXA6 ANXA7 AOX1 AP1S2 AP3D1 AP4M1
AP5Z1 APBB3 APEX1 APLN APOE APOL2 AQP5 ARAP1 ARF4 ARF6 ARFGEF2 ARHGAP12 ARHGAP30 ARHGAP45 ARHGDIA ARHGEF16 ARHGEF28 ARL2 ARL2-SNX15 ARL3 ARL4A ARL5B ARL8B ARMC1 ARMC10
ARMC9 ARMCX1 ARMCX2 ARMCX3 ARMCX6 ARNT ARPC5 ARRDC2 ARRDC4 ARSK ARX ASCC2 ASPH ASPM ASPNAT ASS1 ASXL2 ATF1 ATF2 ATF4 ATF6B ATF7IP ATG14 ATG3 ATG5
ATIC ATOH1 ATOH8 ATP1A1 ATP5MC1 ATP5ME ATP5MF ATP5MF-PTCD1 ATP5PB ATP6AP1 ATP6V0A1 ATP6V0B ATP6V0C ATP6V0D1 ATP6V0E1 ATP6V0E2 ATP6V1B2 ATP6V1C1 ATP6V1D ATP6V1E1 ATP6V1G1 ATP6V1H ATP7A ATPAF2 ATXN1L
ATXN2 ATXN3 AVL9 B3GALT6 B3GAT3 B3GNT9 BAG4 BANF1 BATF2 BATF3 BAX BAZ1B BBS9 BCAN BCL6 BCL7C BECN1 BEX1 BEX2 BEX3 BEX4 BFAR BHLHE40 BIRC2 BIRC7
BIVM BLM BLOC1S1 BLOC1S3 BLOC1S6 BLVRB BMI1 BMP4 BNIP1 BNIP2 BNIP3 BNIP3L BOD1 BOLA1 BOP1 BPNT1 BPTF BRCA2 BRDT BRI3 BTBD7 BTF3L4 BUB3 C1QBP C1QTNF2
C2CD4A CABIN1 CACNA1B CACYBP CAD CAHM CALCOCO1 CALCOCO2 CALHM1 CALR3 CAMLG CANX CAP1 CAPN10 CAPN7 CAPZA2 CARMN CASD1 CASP8 CATSPERD CATSPERG CBLC CBR1 CBX6 CBX8
CC2D1B CCAR1 CCAR2 CCDC124 CCDC126 CCDC142 CCDC144A CCDC146 CCDC15 CCDC163 CCDC167 CCDC169 CCDC169-SOHLH2 CCDC180 CCDC191 CCDC47 CCDC51 CCDC6 CCDC61 CCDC69 CCDC81 CCDC86 CCDC9 CCDC97 CCN1
CCNB1 CCNB2 CCNG2 CCNT1 CCNT2 CCNYL1 CCT3 CCT6A2P CD2BP2 CD320 CD46 CD53 CD63 CD68 CD70 CDC16 CDC25B CDC50A CDH1 CDH15 CDH17 CDH22 CDK20 CDK2AP2 CDK4
CDK5RAP3 CDK7 CDKL2 CDKN1B CDKN2B CDKN2B-AS1 CEBPA CENPC CENPE CENPF CENPM CENPP CENPU CEP126 CEP162 CEP192 CEP295 CEP63 CERS6 CFAP100 CFAP144 CFAP251 CFL2 CFTR CGN
CHAF1A CHAMP1 CHCHD2 CHCHD3 CHD2 CHD9 CHEK2 CHFR CHIC1 CHM CHMP2B CHMP3 CHMP4A CHRNA7 CHSY1 CHTF8 CIPC CISD1 CISD2 CITED2 CKAP5 CLCF1 CLCN4 CLCN5 CLCN6
CLCN7 CLIC4 CLK2 CLK4 CLMP CLN3 CLP1 CLTA CLTC CLTRN CLUH CLUL1 CMTM7 CMTR2 CNDP1 CNDP2 CNIH4 CNNM1 CNNM2 CNOT4 CNOT8 CNPY2 CNPY3 CNTLN COA4
COA7 COG5 COIL COL16A1 COL6A4P1 COMMD3 COMMD3-BMI1 COMMD4 COMMD5 COMMD6 COMMD7 COMMD8 COMMD9 COMTD1 COPS7A COQ4 COQ7 CORO1B CORO7 CORO7-PAM16 COX5A COX7A2 COX7A2L CPLX3 CPSF1
CPVL CR2 CRB3 CREBL2 CRELD1 CRISPLD1 CRNDE CROCC CRY1 CSTB CTCF CTIF CTNS CTSB CTSD CTU2 CUL4A CUL4B CUL9 CUTA CYB561 CYB5D1 CYB5R5 CYBRD1 CYP27A1
CYP2U1 CYP4V2 CYTH3 D2HGDH DAD1 DAW1 DAZAP1 DAZAP2 DBI DCAF11 DCAF4 DCK DCLRE1A DCTN4 DCTN5 DDB1 DDB2 DDIT3 DDIT4 DDOST DDX1 DDX10 DDX18 DDX25 DDX39A
DDX3X DDX5 DDX54 DDX55 DECR2 DEFB1 DENND6A DENR DEPDC1 DEPDC4 DEPDC7 DERL3 DESI2 DFFA DHCR7 DHDDS DHH DHODH DHPS DHRS12 DHX30 DHX32 DHX33 DHX34 DHX35
DHX36 DHX37 DHX58 DIAPH1 DIAPH2 DIMT1 DIP2B DIRC3 DLEU2 DLEU7 DMAC2L DMAP1 DNA2 DNAAF1 DNAAF19 DNAAF5 DNAH14 DNAH7 DNAI2 DNAJB12 DNAJB5 DNAJB9 DNAJC1 DNAJC11 DNAJC12
DNAJC16 DNAJC3 DNAJC7 DNAJC8 DNASE1L1 DNASE2 DNLZ DOCK1 DOCK6 DOHH DOK5 DOLK DPAGT1 DPEP3 DPH1 DPH2 DPP3 DPP4 DPP7 DPY19L2 DRC3 DRC9 DRD1 DRG2 DSCAM
DSTN DTNA DTX3 DUSP1 DUSP15 DUSP2 DUSP23 DUSP28 DUSP4 DVL2 DXO DYDC1 DYDC2 DYM DYNLRB2 DYRK1B DZIP1 E2F1 EARS2 EBP ECE2 ECH1 ECHDC1 EEF1E1 EEF2
EEF2K EEFSEC EFCAB10 EFTUD2 EGLN2 EI24 EIF1AD EIF1B EIF1B-AS1 EIF2B3 EIF2S2 EIF2S3 EIF3A EIF3B EIF3F EIF3K EIF4A1 EIF4A3 EIF4B EIF4EBP3 EIF4G1 EIF4H EIF5A2 ELAC1 ELAC2
ELAVL3 ELAVL4 ELK1 ELL ELOVL4 ELOVL7 ELP3 EMB EMC2 EMC9 EME1 EML4 ENC1 ENO1 ENO2 ENOPH1 ENOSF1 ENOX2 ENPP5 ENTPD3-AS1 ENTPD8 EP400P1 EPB41 EPG5 EPHX2
EPM2A EPM2AIP1 ERCC6 ERI1 ERLIN1 ERLIN2 ERP29 ESCO1 ESCO2 ESF1 ESRP1 ESRP2 ESYT1 ESYT3 ETF1 ETFA ETNK1 ETV1 ETV2 EXD2 EXOC1 EXOC3L2 EXOSC1 EXOSC3 EXOSC5
EXTL2 F11R FAABTP FABP3 FABP4 FADD FAF1 FAHD1 FAM111A FAM13A FAM168B FAM171B FAM174B FAM184B FAM185A FAM215A FAM3C FAM47E FAM76A FAM81A FANCC FANCF FARSA FBF1 FBXL13
FBXL15 FBXL2 FBXL20 FBXL5 FBXO10 FBXO25 FBXO31 FBXO32 FBXO33 FBXO38 FBXW8 FDFT1 FDPS FDX2 FEN1 FER1L6-AS1 FEZ1 FGD6 FGGY FHIT FIS1 FJX1 FLAD1 FLCN FLT3
FLVCR2 FLYWCH1 FMR1 FNDC3B FNIP1 FNIP2 FOXD1 FOXK1 FOXM1 FOXP4 FOXRED1 FOXRED2 FPGS FRA10AC1 FSD2 FSHR FTCDNL1 FTL FTO FUBP3 FUCA2 FUNDC2 FUZ G6PC3 GAA
GADD45B GADD45G GALNS GALNT11 GALNT14 GALT GAN GAPVD1 GAREM2 GARS1 GAS2L3 GAS5 GATA4 GATA5 GATAD1 GATB GATD1 GATM GBA1 GCAT GCHFR GDAP1L1 GEM GEMIN5 GEMIN7
GEMIN8 GET3 GET4 GFM1 GGA2 GGACT GHDC GIGYF2 GIT2 GJC3 GK GLA GLB1 GLYR1 GMFB GMNN GMPPA GMPPB GNA13 GNAI1 GNAI3 GNB2 GNL2 GNL3 GNPDA1
GNPDA2 GNPTG GNS GOLGA2 GOLGA5 GOLGB1 GOLT1A GOPC GPAT4 GPATCH3 GPCPD1 GPD1 GPN3 GPNMB GPR137B GPR143 GPR176 GPR180 GPR26 GPRASP3 GPS2 GPSM2 GPX1 GRB14 GRIK4
GRK4 GRN GSTO2 GSX1 GSX2 GTF2A1 GTF2B GTF2E1 GTF2H1 GTF2H5 GTF3A GTF3C2 GTPBP1 GUCY1A2 GUCY2C GUCY2GP GUF1 GUSB GUSBP11 GYG1 H2AZ1 HABP4 HACE1 HACL2 HADH
HAGH HAGHL HAS2-AS1 HCFC1R1 HCFC2 HDAC5 HDHD5-AS1 HEATR1 HELQ HEMK2 HERC5 HERPUD1 HES6 HESX1 HEXA HEXB HHAT HIF1A HINFP HLA-E HM13 HMBOX1 HMBS HMGA2 HMGB2
HMGCL HMGCS1 HMGN2 HMGXB3 HMOX1 HMOX2 HNRNPA3 HNRNPD HNRNPDL HNRNPH2 HNRNPM HNRNPR HNRNPUL1 HOGA1 HOTAIRM1 HOXA1 HOXA11 HOXA11-AS HOXA2 HOXA4 HOXA5 HOXA6 HOXA7 HOXA9 HOXB1
HOXB2 HOXB4 HOXB6 HOXB7 HOXC10 HOXC11 HOXC12 HOXC13 HOXC9 HOXD1 HOXD10 HOXD11 HOXD13 HOXD4 HOXD9 HPD HPDL HPS1 HPS3 HPS4 HPS5 HRK HS1BP3 HS3ST3A1 HSCB
HSD11B1L HSDL1 HSF2 HSF2BP HSP90B1 HSPA9 HSPBAP1 HSPD1 HSPE1 HSPE1-MOB4 HSPH1 HUS1 HYI HYMAI HYOU1 IARS1 ICA1 ICAM1 IDH3B IDUA IER2 IER5 IFI27L2 IFI30 IFI35
IFNLR1 IFT38 IFT52 IFT81 IGF2BP1 IGF2BP3 IGSF9 IKBKB IKZF3 IL34 ILF3 IMP3 INO80C INPP5B INSIG1 INTS6 INTS6L INTS9 INTU IP6K1 IP6K3 IPO13 IPO4 IPO7 IPPK
IRAK3 IRF9 IRS2 IRS4 ISG20 ISOC2 IST1 ISY1 ISY1-RAB43 ITFG2 ITPA ITPR1 IVNS1ABP IZUMO2 JMJD6 JMJD8 JMY JOSD2 JPT2 KAT5 KAT6A KAT7 KBTBD8 KCNG1 KCNH4
KCNK5 KCTD5 KCTD9 KDM4C KDM6A KGD4 KHDRBS1 KHK KIAA0513 KIAA0586 KIDINS220 KIF16B KIF2A KLC4 KLF11 KLF12 KLF15 KLF3 KLF6 KLHDC3 KLHDC4 KLHL12 KLHL22 KLHL24 KLHL28
KLLN KPNA2 KPNA3 KPNA4 KPNB1 KRTAP4-6 KRTCAP3 KYAT1 L2HGDH L3MBTL2 LACTB2 LAD1 LAGE3 LAMC2 LAMC3 LAMP1 LAMTOR1 LAMTOR2 LAMTOR3 LAMTOR5 LAP3 LAPTM4A LAPTM4B LATS2 LCORL
LDHA LEMD3 LGALS3BP LGALS8-AS1 LGALSL LIG3 LIN28B LIN52 LIN54 LINC00111 LINC00113 LINC00324 LINC00471 LINC00485 LINC00954 LINC02381 LINGO3 LIPG LMAN2L LMF1 LMLN LMTK2 LMTK3 LNPK LNX1
LONP1 LONRF1 LONRF3 LPAR2 LPXN LRIG3 LRPPRC LRRC41 LRRC52 LRRC56 LRRC58 LRRC8A LRRC8B LRRC8D LRRN1 LRWD1 LSM1 LSM10 LSM5 LSS LTBR LTN1 LTV1 LUC7L2 LUC7L3
LYPLAL1 LYSMD4 LZTFL1 LZTS2 M6PR MAF MAFB MAFF MAFG MAGI1 MAL2 MALAT1 MAN1B1 MANBA MAP1LC3B MAP1S MAP2K1 MAP7 MAP9 MAPK1 MAPK12 MAPK3 MAPK6 MAPRE1 MAPRE2
MARCHF8 MARK2 MARS1 MARS2 MARVELD2 MAST3 MAT1A MAX MBD5 MBOAT2 MCCC1 MCCC2 MCM2 MCM8 MCOLN1 MCOLN3 MCRIP1 MDN1 MEA1 MECR MED26 MED28 MEGF9 MEIS3 METAP1D
METTL1 METTL13 METTL14 METTL23 MFHAS1 MFSD1 MGAT1 MGAT2 MICAL2 MICU1 MID1IP1 MIEF2 MIEN1 MIIP MILIP MIMS1 MINDY2 MIPEP MIR1245B MIR128-2 MIR1292 MIR1469 MIR181A2HG MIR214 MIR22HG
MIR3120 MIR3175 MIR3178 MIR320A MIR3652 MIR3917 MIR3928 MIR4278 MIR4449 MIR4470 MIR4522 MIR4661 MIR4739 MIR4754 MIR4756 MIR483 MIR484 MIR564 MIR611 MIR632 MIR639 MIR663A MITD1 MITF MLF1
MLH1 MLLT1 MLPH MLX MMAA MMACHC MMS19 MNT MOSPD2 MPND MPV17 MRM1 MRPL15 MRPL2 MRPL20 MRPL24 MRPL27 MRPL3 MRPL30 MRPL34 MRPL36 MRPL37 MRPL44 MRPL45 MRPL45P2
MRPL55 MRPS15 MRPS17 MRPS18C MRPS28 MSANTD4 MSI2 MSN MTCH1 MTCH2 MTDH MTERF2 MTERF3 MTF1 MTFP1 MTG1 MTHFD2 MTHFR MTM1 MTMR14 MTMR8 MTOR MTSS2 MTX3 MVB12A
MXD1 MXD3 MYBL1 MYBL2 MYL12A MYO9A MYSM1 N4BP2L1 NAA15 NAA38 NAB2 NABP2 NADK2 NAGK NAGLU NAGPA NAMPT NANP NAP1L5 NAPA NAPRT NARF NAT10 NCKAP1 NCOA6
NDUFA7 NDUFA9 NDUFAF4 NDUFS7 NEB NECAP2 NEFM NEK10 NEMP1 NEU1 NEURL2 NEURL4 NEUROD1 NEUROD4 NF2 NFATC3 NFATC4 NFIA NFKBIB NFX1 NFXL1 NGRN NHLRC1 NHLRC3 NIPSNAP1
NISCH NKAIN1 NKIRAS2 NKX2-2 NKX2-6 NKX3-1 NLE1 NME1 NME1-NME2 NMNAT1 NMRAL1 NMRK2 NMT2 NOC3L NOL10 NOL6 NOL7 NOL8 NOLC1 NOP10 NOP14 NOP58 NOS3 NOTO NPC2
NPHP4 NPL NPM1 NPR3 NPRL3 NPTN NPY1R NPY5R NR1D1 NR1D2 NR3C2 NR5A2 NR6A1 NRAS NRBF2 NRDC NRROS NSMCE2 NSMF NSUN2 NT5C NT5DC3 NTHL1 NTMT1 NTSR2
NUAK2 NUDCD3 NUDT10 NUDT14 NUDT6 NUDT9 NUP188 NUP205 NUP50 NUP88 NUS1 OBI1 OCIAD1 OCIAD2 ODAD3 ODF2 OGDHL OGFOD2 OIP5-AS1 OLA1 OLMALINC OPA3 OPRD1 ORAI1 ORAI2
ORAI3 OSBP OSBPL1A OSBPL8 OSGEP OSTC OSTM1 OTUB2 OTUD3 OTUD7B PAAF1 PACC1 PACRGL PACSIN2 PAFAH1B3 PAFAH2 PAGE4 PAH PAIP2 PAK1IP1 PALB2 PANK3 PAQR5 PATL1 PAX6
PBRM1 PBXIP1 PCBP1-AS1 PCCA PCDHA12 PCED1A PCF11 PCGF2 PCID2 PCLO PCM1 PCOTH PCP4 PCYOX1L PCYT2 PDCD4 PDCD6 PDCD6IP PDE12 PDE4A PDE6B PDGFB PDHB PDIA4 PDIA5
PDK3 PDP1 PDP2 PDSS1 PDX1 PECR PELP1 PEPD PER1 PES1 PET117 PEX11G PEX3 PEX7 PFKFB2 PGAM2 PGAP6 PGM2 PGM2L1 PHC3 PHF20 PHF20L1 PHF5A PHF7 PHKG2
PHYHIP PI4K2B PI4KA PIAS2 PIAS4 PIGP PIGR PIKFYVE PIM2 PIMREG PINK1 PINX1 PIP4K2C PIP4P1 PIP5K1A PITX3 PKN1 PKN2 PKNOX1 PLA2G12A PLA2G3 PLA2G4C PLA2G6 PLBD1 PLBD2
PLCG2 PLD3 PLEKHA6 PLEKHF2 PLEKHG6 PLEKHH3 PLIN2 PLIN5 PLK1 PLPP2 PLTP PMFBP1 PMM2 PMS2P4 PNISR PNKD PNMA3 PNO1 PNPLA5 PNPLA7 PNPO PNPT1 POC1A POGK POGLUT1
POGLUT2 POLDIP2 POLE3 POLI POLR1E POLR3A POLR3C POLR3D POLR3E POM121L2 POP1 POU6F2 PPA1 PPARGC1A PPFIBP2 PPHLN1 PPIA PPIH PPIL4 PPOX PPP1R12B PPP1R13L PPP1R3C PPP1R3D PPP2R3C
PRAF2 PRCD PRDX3 PRDX4 PRELID1 PRICKLE3 PRKAR1A PRKAR1B PRKCSH PRMT3 PRMT9 PROSER1 PRPF19 PRPF3 PRPF39 PRPSAP2 PRR13 PRR15 PRRC2C PRSS38 PRUNE2 PSKH2 PSMA5 PSMB3 PSMD11
PSMD4 PSMD6 PSMD9 PSME3 PSME3IP1 PSMG1 PTBP1 PTCH1 PTEN PTGES2 PTP4A2 PTPDC1 PTPN23 PUM3 PURA PUS1 PUS7 PUSL1 PYCR2 QSOX1 QSOX2 QTGAL QTRT1 QTRT2 RAB11FIP1
RAB11FIP2 RAB21 RAB22A RAB24 RAB29 RAB31 RAB32 RAB39A RAB3GAP2 RAB3IL1 RAB5A RAB5B RAB7A RABAC1 RABEP1 RABEPK RABGAP1 RABGGTA RABL3 RACGAP1 RAD23A RAD50 RAD51AP1 RAD51D RAD9A
RAI14 RALGDS RALYL RAMAC RAN RANBP1 RANBP10 RANGRF RAP1GAP RAPGEF3 RAPGEF6 RAPSN RARG RASAL3 RASGRF1 RASGRP1 RASSF10 RBBP4 RBBP6 RBM15B RBM19 RBM28 RBM39 RBM6 RBX1
RC3H2 RCAN1 RCBTB1 RCC2 RCCD1 RCHY1 RCL1 RDH14 RDH8 REC8 RELB RELL1 RENBP REPIN1 RETREG2 REV1 REV3L REXO2 REXO4 RFC1 RFESD RFX5 RGL1 RGS7 RGS9
RGS9BP RHBDD1 RHBDF2 RHCG RHEBL1 RHOBTB3 RIDA RIF1 RLF RLIM RMND1 RMRP RNASE9 RNASEK RNF10 RNF103-CHMP3 RNF115 RNF13 RNF145 RNF146 RNF166 RNF181 RNF185 RNF19B RNF213
RNF34 RNF44 RNF7 RNFT2 RNMT ROBO1 RPA1 RPAP3 RPF2 RPGRIP1L RPIA RPL13A RPL13AP5 RPL19 RPL22 RPL22L1 RPL23 RPL24 RPL27 RPL36AL RPL7L1 RPLP1 RPP30 RPS14 RPS19BP1
RPS2 RPS21 RPS28 RPS4Y1 RPS5 RPS7 RPS8 RPS9 RPSA RPUSD4 RRAGB RRAGC RRAGD RREB1 RRP1 RRP15 RRP1B RRP9 RRS1 RSAD1 RSBN1 RSPH3 RSPRY1 RTF1 RUFY1
RUFY3 RUNX1 RUNX3 RUSC1-AS1 S100A6 SACK1G SAE1 SAMM50 SAP25 SAP30 SASH1 SAYSD1 SBNO2 SC5D SCAF1 SCAF11 SCAMP3 SCAMP4 SCAMP5 SCAP SCARB2 SCFD2 SCLY SCN5A SCPEP1
SCRN2 SDF4 SDHB SDHC SDR39U1 SEC11C SEC14L1 SEC23IP SEC24A SEC61A2 SECISBP2 SEL1L SELENOS SEMA6D SENP2 SEPHS2 SEPTIN2 SEPTIN3 SERAC1 SERPINE2 SET SETD6 SETDB1 SETMAR SF3B1
SFXN2 SGIP1 SGO1 SGSH SGTA SH3BP2 SH3GL1 SHLD2 SHMT1 SIAH2 SIRAL1 SIRT1 SIRT2 SIX4 SKAP2 SKIC3 SLC11A2 SLC12A7 SLC12A9 SLC13A3 SLC15A4 SLC16A1 SLC16A12 SLC16A13 SLC16A6
SLC16A9 SLC19A2 SLC20A1 SLC25A13 SLC25A16 SLC25A25 SLC25A30 SLC25A32 SLC25A33 SLC25A36 SLC25A38 SLC25A44 SLC25A46 SLC25A5 SLC25A51 SLC25A6 SLC26A11 SLC26A2 SLC2A13 SLC2A4 SLC31A2 SLC33A1 SLC35A4 SLC35B2 SLC35D4
SLC35E3 SLC36A1 SLC37A3 SLC37A4 SLC38A7 SLC38A9 SLC39A11 SLC39A14 SLC39A8 SLC3A2 SLC41A1 SLC43A1 SLC46A2 SLC4A10 SLC4A2 SLC5A8 SLC60A2 SLC66A1 SLC68A1 SLC6A15 SLC7A14 SLC7A2 SLC7A5 SLC7A5P1 SLC7A5P2
SLC9A2 SLC9A5 SLC9A8 SLF2 SLX9 SMAD6 SMC3 SMCR8 SMG1 SMG8 SMIM26 SMNDC1 SMOC1 SMPD1 SMPDL3B SMYD4 SNAP29 SNAP91 SNAPIN SNHG1 SNHG12 SNHG20 SNHG7 SNHG8 SNIP1
SNORA24 SNORD104 SNRNP48 SNRPC SNRPD2 SNRPE SNRPF SNRPN SNX1 SNX13 SNX16 SNX2 SNX3 SNX30 SNX32 SNX4 SNX5 SNX8 SOAT1 SOCS5 SORL1 SOX2 SOX8 SPAG8 SPART-AS1
SPATA12 SPCS2 SPDYA SPG11 SPIN2B SPNS1 SPOCD1 SPPL3 SPRYD4 SPTLC1 SPTLC2 SQLE SRA1 SRD5A3 SRFBP1 SRM SRP54 SRP9 SRPRA SRRD SRRM1 SRSF3 SSBP1 SSBP2 SSR1
SSR3 SSTR1 ST13 ST3GAL1 ST3GAL5 ST6GALNAC3 ST7 STAC2 STAG1 STAG3 STAG3L4 STAMBP STARD10 STARD3NL STK17B STK25 STK4 STMN1 STRBP STX10 STX5 STX6 STX8 STXBP2 SUB1
SULT1C2 SUMF1 SUMO3 SUPT16H SURF6 SWAP70 SWI5 SYMPK SYN3 SYNPO2 SYNRG SYPL2 SYT13 SYT14 SYT3 SYT5 SYT6 TAC1 TADA1 TAF1 TAF12 TAF4B TAF5L TAF6L TAF7L
TAF8 TAFA4 TASOR2 TASP1 TATDN2 TBC1D13 TBC1D15 TBC1D17 TBC1D20 TBC1D22A TBC1D5 TBC1D8 TBCB TBCD TBCE TBCEL TBK1 TBKBP1 TBL1X TBX6 TCEAL1 TCEAL3 TCEAL4 TCEAL7 TCEAL8
TCEAL9 TCEANC TCEANC2 TCERG1 TCHP TCN2 TCOF1 TCP11 TDG TDP2 TDRD1 TDRD12 TDRD3 TDRD5 TECR TELO2 TEN1 TEN1-CDK3 TENT2 TENT5B TESK2 TEX10 TEX12 TFAP4 TFCP2
TGFB2 TGFBRAP1 THAP5 THAP6 THAP7-AS1 THEM4 THNSL1 THOC6 THRAP3 THUMPD2 THUMPD3 TIMELESS TIMM10 TIMM13 TIMM22 TIMM44 TIMM8A TK1 TKFC TLE3 TLE6 TLR2 TM7SF3 TM9SF4 TMED1
TMED10 TMED2 TMED7 TMED7-TICAM2 TMEFF1 TMEFF2 TMEM101 TMEM102 TMEM108 TMEM116 TMEM120A TMEM126A TMEM126B TMEM131 TMEM132A TMEM134 TMEM135 TMEM144 TMEM147 TMEM14B TMEM14C TMEM150A TMEM169 TMEM17 TMEM184A
TMEM185B TMEM186 TMEM222 TMEM232 TMEM272 TMEM42 TMEM52 TMEM59 TMEM60 TMEM87A TNFRSF12A TNFRSF21 TNFRSF8 TNFSF9 TNKS2 TNPO2 TOB1 TOGARAM1 TOLLIP TOMM20 TOMM34 TOMM5 TOP3A TOR1A TOR1AIP2
TOR3A TP53 TP53INP1 TPD52 TPD52L2 TPH2 TPP1 TPP2 TPRG1L TPRN TPX2 TRAF3IP2-AS1 TRAF5 TRANK1 TRAPPC2L TRAPPC3 TRAPPC8 TRAPPC9 TRIM11 TRIM25 TRIM37 TRIM38 TRIM46 TRIM55 TRIM63
TRIM72 TRIP4 TRIP6 TRMT1 TRMT10B TRMT112 TRMT2B TRMT6 TRMT61A TRNAU1AP TRPC4AP TRPM7 TRUB2 TSC1 TSC2 TSEN2 TSLIG3B TSN TSNARE1 TSPAN3 TSR2 TTC1 TTC3 TTI1 TTLL11
TTLL4 TTLL9 TUBA1C TUBA4B TUBA8 TVP23B TXLNA TXLNG TXLNGY TXN TXNDC16 TXNIP TXNL1 TXNRD3 U2AF1 U2SURP UACA UBA1 UBA52 UBAC1 UBAP2 UBAP2L UBE2B UBE2C UBE2S
UBE2V2 UBE3D UBE4B UBFD1 UBR5 UBXN1 UBXN10 UBXN6 UBXN8 UCK2 UCKL1 UGT3A2 UGT8 UHRF2 ULK3 ULK4 UNC45B UNC5D UNC79 UNC93B1 UNK UPB1 UPF2 UPK1B UPRT
UQCR11 UQCRFS1 UQCRH UQCRQ URB2 UROD USF2 USHBP1 USO1 USP14 USP2 USP20 USP24 USP28 USP31 USP32 USP36 USP5 USP6NL UTP11 UTP15 UTP18 UTP20 UTP25 UTP3
UTP4 UTP6 UVSSA VAC14 VAPA VASN VEZT VGF VGLL4 VIPR1 VMA12 VMA21 VPS11 VPS13C VPS16 VPS18 VPS26A VPS26C VPS33A VPS35 VPS37B VPS37C VPS41 VPS4B VPS50
VPS72 VPS8 VRK3 VSNL1 VWA2 WARS1 WASHC2A WASHC2C WASHC2EP WASHC4 WASHC5 WBP2 WBP2NL WBP4 WDFY1 WDR17 WDR18 WDR19 WDR25 WDR36 WDR43 WDR48 WDR6 WDR7 WDR75
WDR77 WDR81 WDR90 WDSUB1 WEE1 WLS WSB1 WTAP WWP2 XKR9 XPNPEP1 XPO4 XPOT XRCC3 XRN2 XRRA1 XYLB YAF2 YAP1 YBX1 YBX2 YEATS2 YIF1B YJU2 YPEL1
YTHDC2 YTHDF1 YTHDF2 YWHAB YWHAE ZBED3 ZBTB11 ZBTB2 ZBTB21 ZBTB24 ZBTB25 ZBTB26 ZBTB40 ZBTB46 ZC2HC1C ZC3H11A ZC3H18 ZCCHC3 ZCCHC8 ZCRB1 ZDHHC16 ZDHHC17 ZER1 ZFAND4 ZFP62
ZFR2 ZFYVE1 ZFYVE21 ZFYVE26 ZHX2 ZIC1 ZIC3 ZMAT1 ZMYM6 ZMYND12 ZMYND8 ZNF10 ZNF140 ZNF181 ZNF195 ZNF2 ZNF202 ZNF207 ZNF221 ZNF225 ZNF239 ZNF253 ZNF26 ZNF280A ZNF286A
ZNF292 ZNF296 ZNF3 ZNF302 ZNF322 ZNF324 ZNF331 ZNF354B ZNF397 ZNF417 ZNF473 ZNF507 ZNF512 ZNF513 ZNF526 ZNF527 ZNF549 ZNF552 ZNF554 ZNF565 ZNF586 ZNF587 ZNF593 ZNF594 ZNF628
ZNF667 ZNF669 ZNF706 ZNF737 ZNF767P ZNF771 ZNF775 ZNF777 ZNF783 ZNF785 ZNF789 ZNF79 ZNF799 ZNF81 ZNF815P ZNF837 ZNF84 ZNF890P ZNF90 ZNF93 ZNHIT6 ZNRF2 ZNRF3 ZSCAN1 ZSWIM4
ZSWIM8
